Organism: Sus scrofa
Source: Gene Ontology annotations
Aspect: biological process
Evidence codes: IEA electronic annotation

Genes annotated directly (1):
- ACKR3 (atypical chemokine receptor 3): involved in, IEA

Further genes annotated to more specific terms (1):
PHOX2A

GO term: oculomotor nerve development
The process whose specific outcome is the progression of the oculomotor nerve over time, from its formation to the mature structure. This motor nerve innervates all extraocular muscles except the superior oblique and the lateral rectus muscles. The superior division supplies the levator palpebrae superioris and superior rectus muscles. The inferior division supplies the medial rectus, inferior rectus and inferior oblique muscles. This nerve also innervates the striated muscles of the eyelid. Pupillary constriction and lens movement are mediated by this nerve for near vision. In the orbit the inferior division sends branches that enter the ciliary ganglion where they form functional contacts (synapses) with the ganglion cells. The ganglion cells send nerve fibers into the back of the eye where they travel to ultimately innervate the ciliary muscle and the constrictor pupillae muscle.
Identifier: GO:0021557
Synonyms: cranial nerve 3 development; cranial nerve III development
Parent terms: is a cranial nerve development; part of preganglionic parasympathetic fiber development
Child terms with annotated genes: oculomotor nerve morphogenesis (1)
